WikiPathways 2015
Homo sapiens, Enrichr library Enrichr Libraries Most Popular Genes

Set type: genes that appear most often in gene set libraries or data types
Resource: http://amp.pharm.mssm.edu/Enrichr

Genes (114):
ABL1, AKT1, AKT2, APC, ATM, BAD, BAX, BCL2, BRAF, CASP3, CASP7, CASP8, CASP9, CBL, CCND1, CCND2, CDC42, CDK2, CDKN1A, CDKN1B, CEBPB, CHUK, CREB1, CRK, CTNNB1,
CYP1A2, E2F1, EGF, EGFR, EIF4EBP1, ELK1, EP300, FAS, FOS, FYN, GADD45A, GRB2, GSK3B, HDAC1, HRAS, IFNG, IGF1, IKBKB, IKBKG, IL1A, IL1B, IL6, IRS1, JAK1, JAK2,
JUN, KRAS, MAP2K1, MAP2K2, MAP2K3, MAP2K4, MAP2K6, MAP2K7, MAP3K1, MAP3K7, MAPK1, MAPK10, MAPK14, MAPK3, MAPK4, MAPK7, MAPK8, MAPK9, MDM2, MTOR, MYC, NFKB1, NFKBIA, PAK1, PDPK1,
PIK3CA, PIK3CB, PIK3CD, PIK3CG, PIK3R1, PIK3R2, PLCG1, PPP3CA, PRKACA, PRKCA, PRKCB, PRKCD, PRKCZ, PTEN, PTK2, PTPN11, RAC1, RAF1, RB1, RELA, RHOA, ROCK1, RPS6KB1, SHC1, SMAD3,
SOCS3, SOS1, SP1, SRC, STAT1, STAT3, STAT5A, STAT5B, TGFB1, TNF, TP53, TRAF6, VAV1, VEGFA
